Organism: Mus musculus
Source: TFLink, small-scale evidence

Targets (5):
- Jun (Jun proto-oncogene, AP-1 transcription factor subunit): inferred by curator [TRRUST]; PMID 29087512, 15456770
- Nfkb1 (nuclear factor of kappa light polypeptide gene enhancer in B cells 1, p105): inferred by curator [TRRUST]; PMID 29087512, 15456770
- Nr3c1 (nuclear receptor subfamily 3, group C, member 1): inferred by curator [TRRUST]; PMID 29087512, 15456770
- Nr4a1 (nuclear receptor subfamily 4, group A, member 1): inferred by curator [TRRUST]; PMID 29087512, 15456770
- Srf (serum response factor): inferred by curator [TRRUST]; PMID 29087512, 15456770

Transcription factor: Pelp1 (proline, glutamic acid and leucine rich protein 1)
